U12-type spliceosomal complex
Arabidopsis thaliana, Gene Ontology annotations

Any spliceosomal complex that forms during the splicing of a messenger RNA primary transcript to excise an intron; the series of U12-type spliceosomal complexes is involved in the splicing of the majority of introns that contain atypical AT-AC terminal dinucleotides, as well as other non-canonical introns. The entire splice site signal, not just the terminal dinucleotides, is involved in determining which spliceosome utilizes the site.

Identifier: GO:0005689
Synonyms: minor (U12-type) spliceosomal complex; minor spliceosomal complex
Parent terms: is a spliceosomal complex
Child terms with annotated genes: U12-type catalytic step 2 spliceosome (2)
Aspect: cellular component
Evidence codes: IBA biological aspect of ancestor; IEA electronic annotation; ISS sequence or structural similarity; NAS non-traceable author statement

Genes annotated directly (3):
- AT1G09230 (RNA-binding (RRM/RBD/RNP motifs) family protein): part of, NAS PMID:24606192; IBA
- U11/U12-31K (RNA recognition motif and CCHC-type zinc finger domains containing protein): part of, IEA; IBA
- AT1G07170 (PHF5-like protein): part of, ISS PMID:15987817

Genes annotated directly: part of, IBA (5):
- AT2G46200 (U11/U12 small nuclear ribonucleoprotein)
- AT3G11500 (Small nuclear ribonucleoprotein family protein)
- AT5G64270 (splicing factor)
- EMB2816 (Small nuclear ribonucleoprotein family protein)
- SNRNP-G (Putative small nuclear ribonucleoprotein G)

Further genes annotated to more specific terms (2):
- AT2G27790 (RNA-binding (RRM/RBD/RNP motifs) family protein)
- AT5G27300 (pentatricopeptide (PPR) repeat-containing protein)
